Organism: Homo sapiens
Source: Harmonizome dataset GO Biological Process Annotations 2015
Set type: biological process

Genes (785):
BLM, ABL2, NFE2L2, BCL2L2, FKBP8, STAT5A, PIK3CG, PPARD, NAT8B, CSNK2A1, YBX3, NOC2L, DNAJB6, TWIST2, FAS, EYA1, MNT, NTRK1, FGA, GPRASP3, CIAPIN1, CEACAM5, PSMC6, STAMBP, CBL,
BCL2, PRAMEF2, SERPINB13, GCG, PRAMEF16, STK40, LIG4, BARHL1, PSMA6, PSMB2, MALT1, NOTCH2, WNK3, IL19, CREB3, PSMD14, MDM2, HMOX1, OPA1, MYDGF, CARD14, NONO, IGF1, VNN1, LRRK2,
PIP, PAX8, CD40LG, HSPD1, FXN, DAPK1, PSMC2, TNFRSF6B, HCK, IDO1, WT1, VEGFA, AQP1, CCN1, LRP1, PSMB5, CITED2, NAA16, PINK1, APOH, OXR1, AHI1, GATA1, PAK2, YWHAZ,
SQSTM1, GABRB3, FLT4, PTGFR, MT3, SIX1, MADD, GABRB2, ITGB1, NOG, NDNF, GRK5, APBB2, CDKN1A, LTF, LGALS3, CHST11, JUN, RB1CC1, GRINA, ARNT2, MIF, PSMB1, IER3, GLI3,
AMIGO2, PAX4, UBA52, PSMB3, VHL, SLC40A1, DRAXIN, DDB1, MAPK8, UBB, EGFR, MAEL, NANOS3, CX3CL1, MEF2C, PSMD12, PAFAH2, ABL1, CTNNA1, FMN2, MED1, CNTFR, NTF4, TSC22D3, PRDX3,
UNC5B, MAPK7, BIRC8, NAA15, PSME4, RORC, SLC9A1, POU3F3, PSMD8, XRCC2, MDM4, PSMB9, ATAD3A, PRKDC, VDAC2, FGF10, HSPA9, MERTK, IHH, PIM3, TP53, USP47, PCID2, PSMD11, LTK,
CRIPTO, ICAM1, PCGF2, PSMD6, XIAP, CLCF1, POU3F4, SEMA5A, KIF14, PAK5, MSH2, JAK3, BCL2L1, ROCK1, TMEM161A, FLNA, MAEA, IGF1R, BCL10, IL1B, RPS27A, PRDX5, AGT, BNIP1, EGR3,
TFAP2A, C5AR1, KRIT1, PELI3, BNIP3L, ING2, DNAJA1, ANXA4, NRP1, PSMA7, FAIM, EDN1, CHD8, NOS3, PSMA3, BAG1, SLC46A2, NAA35, MNAT1, CRLF1, NOD2, BAD, GRIK2, KRAS, SRC,
NAA38, TIMP1, HEY2, ITSN1, DNAJC5, IRAK1, AARS1, PHIP, TNFRSF18, TEX11, BCL2L12, MAD2L1, BCL3, DPEP1, SLC25A27, BRCA1, PSMC4, FOXC2, PROK2, MYO18A, LHX4, ASNS, HMGB2, CCNG1, AXL,
WNT5A, HSPA5, BCL6, MUC1, UBE2B, SYCP2, NPY5R, VIP, NCKAP1L, UBC, AAMDC, FAIM2, DAD1, ADAR, TPT1, BFAR, PIK3R1, ANGPTL4, DNAJC3, SFRP1, RRM2B, RPS6, FOXP1, MDK, MAP2K5,
GABRA5, FNIP1, DHRS2, SPRY2, GLO1, NR4A3, SPHK1, CFL1, ZNF268, INS, MMP9, SYNGAP1, HTATIP2, PPIF, GPAM, SCT, UCP2, FABP1, HYOU1, PCNT, TRAP1, RFFL, PARK7, GCLC, PIK3CA,
IRS2, XRCC4, BNIP3, NPM1, RPS6KA3, HTR2B, KLF4, NAT8, TNFAIP3, MTDH, YAP1, RNF34, BIRC6, NR4A2, ADCYAP1, NFKBIA, ARF4, MYOCD, LEF1, PARL, RASA1, PSME1, SMAD1, PLK3, PDCD10,
CORO1A, HSH2D, SELENOS, ILK, CCL19, TMBIM6, NRAS, ALKBH1, CD44, TAF9, CAV1, CPEB4, SERPINB9, PRKCG, PRAMEF15, WNT7A, GDNF, ARAF, DDX3X, PSMC1, PSMA8, EGR2, WNT4, INSL3, INTS1,
ITGAV, GPX1, IL24, FCMR, AATF, HSPB1, HNF1B, CIDEA, FOXO1, SFRP2, PSMD5, CSF2, STAT3, NES, NDUFA13, NRBP2, MSX2, ELL3, XBP1, BECN1, PSMD4, PSMG2, IL2, TBX1, GNRH1,
PIDD1, CAMK1D, CLEC5A, URI1, SOX10, RXFP2, OGG1, IRF7, PAX2, DOCK8, EPO, CCR7, PALB2, CTSH, ARHGEF2, PPT1, MAPK8IP1, BAG3, CD59, BMF, BCL11B, CD38, PRKAA1, GAS6, CXCR2,
EIF2AK3, BMP5, HDAC1, GCLM, TEK, PSMC5, MPO, HIGD2A, HMGCR, MECP2, IVNS1ABP, API5, ZNF16, FGG, IL6, BCL2A1, TRAF6, RAF1, WNT9A, STIL, KRT18, TGFBR1, KIFAP3, MPV17L, NUAK2,
ADAMTS20, NR2E1, AIPL1, UBE2V2, SGMS1, ADA, CDKN2D, PDX1, PRKN, NTSR1, TNFAIP8, PSMB7, SNAI1, PROC, NFKB1, FFAR4, CRYAB, THOC6, KLHL20, PEA15, IFIT3, MCL1, PRKCQ, CAST, NKX3-2,
BAX, CREB3L1, TAX1BP1, LMNA, SIAH2, THBS1, FCER1G, SHH, NUP62, HIF1A, STAR, RAG1, SOCS3, TSC22D1, CLN8, SNAI2, BIRC3, ERBB3, HIPK3, SETX, FOXC1, GREM1, HMGA2, ERCC5, HDAC3,
SOD2, ATP7A, CEBPB, MAP3K7, PSMD1, PGAP2, CBX4, ADNP, PF4, ITGA6, STXBP1, OSR1, ADORA1, SFN, LEP, FADD, TYRO3, GATA3, GAS1, PSME2, IL6ST, ZFAND6, PIM2, AVP, RPS6KB1,
TP73, ELAPOR1, ASIC2, RARA, AURKA, PSMD9, SOD1, IL4, PKHD1, GPI, TRAF2, NIBAN2, RNF7, ARHGDIA, CCL2, BNIP2, PDK4, SIN3A, FYN, BTG2, BDKRB2, F2R, LGMN, TFAP2B, ATOH1,
VIL1, PROKR1, SCG2, KDR, SPHK2, WFS1, ISL1, CFDP1, FGF4, AMBRA1, IL2RB, COMP, PLK1, ADAM8, HSP90B1, ZC3HC1, KITLG, HERPUD1, PRKCZ, HPN, IL1RN, GHRL, NTRK2, NAIP, CAT,
DDAH2, UCN, NTF3, SMAD6, DLX1, TMBIM1, IL10, SLC25A5, PSMB11, TNFSF14, SCRT2, ANGPT4, CTNNB1, BAG5, ANGPT1, CDK1, LIMS2, PA2G4, IL11, BMP4, NME5, EGR4, NEUROD1, ST20, PRAMEF17,
CTH, ITCH, RELA, CD27, SLC35F6, NDUFS3, EIF2AK2, ZMYND11, AR, PSMB10, SOCS2, MAP4K4, RIPK2, BDNF, CNTF, FZD3, ZPR1, TFAP2D, HMGN5, PPARGC1A, SEMA4D, PSMD13, PRKAA2, HGF, PSEN2,
IL13, PTEN, PSMB6, PTK2B, NKX2-5, PSMD3, PSMD2, DFFA, TRIM32, SON, PSMB4, TNFSF18, ARHGAP10, HTRA2, RIPK1, TOPORS, PSMA5, FGB, ACVR1, CCL21, AREL1, RPS3A, ARRB1, PSME3, ZNF385A,
PRAMEF6, CIB1, AZU1, BTC, PLAC8, TWIST1, BAG6, GOLPH3, HSP90AB1, RHBDD1, POR, NLRC4, GRIN1, KDM2B, STAT5B, RARG, SERPINE1, GRK1, IGBP1, ACTC1, TLE1, NLE1, PSMC3, NOL3, SNCB,
PDE3A, RPS6KA1, BMP7, TMF1, SET, ACAA2, SNCA, NOTCH1, ANXA1, EDNRB, ATG7, SMAD3, SERPINB2, CASP3, PRNP, AURKB, PRLR, SOX9, HAND2, WNT11, RRN3, TNFRSF1A, TERT, BRAF, GATA6,
PLK2, PDGFRB, LAMTOR5, TCF7L2, IFI6, FIGNL1, CX3CR1, DDIAS, HTT, SYVN1, TNIP2, PIM1, ATF5, PSMA4, INSL6, HIGD1A, LIMS1, NGF, ANXA5, CAPN3, CTTN, IKBKG, UNG, IKBKB, JAK2,
KDM1A, BIRC2, FHL2, PRDX2, TNFRSF10D, G2E3, PROP1, HIPK2, FGF8, MYC, IL7, ACKR3, TGFA, LILRB1, RAMP2, NEFL, EDNRA, PSMD10, CXCL12, PSMB8, LRP6, SOX8, EGR1, STRADB, CFLAR,
CCL5, CCAR2, MIEN1, GSK3B, CD74, PRAMEF1, ITGA5, CLU, SIRT1, SCX, PTK2, GDF5, SH3RF1, AIF1, MEIS3, MSX1, IL1A, AGAP2, MICAL1, GSTP1, PTRH2, BCL2L10, RARB, TXNDC5, ATG5,
CITED1, PAX7, PSMA2, DAB2, GCM2, TOX3, IL31RA, TP63, PRKCH, POU4F1, PRKCI, ARRB2, NKX2-6, PLAUR, TBX3, PRKCA, PDPK1, HDAC2, NGFR, LHX3, PRAMEF22, COL2A1, SMO, CACNA1A, BIRC5,
HRAS, BAG4, DHCR24, ALB, FOXB1, TMBIM4, CHL1, PSMF1, MYD88, BARD1, TRIAP1, SIX4, ASCL1, CLN3, PRKCD, SUPV3L1, PRAME, AVEN, AKT1, DUSP1, MRTFA, ID1, TAF9B, PSEN1, TNF,
TGFB3, GFRAL, ALOX12, APOE, PSMD7, PRELID1, BIRC7, PSMA1, APIP, CDKN1B

Gene list: negative regulation of apoptotic process
Any process that stops, prevents, or reduces the frequency, rate or extent of cell death by apoptotic process. (Gene Ontology, GO_0043066)
Link: http://amigo.geneontology.org/amigo/term/GO:0043066
